Organism: Homo sapiens
Source: ChEA3 tissue library, muscle
Content: genes co-expressed with the factor in samples of this tissue

Co-expressed genes (300):
DLX2, TGFB1, ENTREP3, ISLR, SNAI1, AC005077.14, IL11, F8A2, CTU1, CARMIL2, PUSL1, AC018755.16, ATP6V0C, VASN, TRABD, SLC16A13, RP11-566K11.2, TMEM59L, COASY, GPAA1, ALG3, GMEB2, STATH, TBC1D10B, CTD-2021A8.3,
SACK1G, MAP1S, TMEM184B, CLCF1, NPPC, SRM, RAVER1, ZDHHC8, KLHL17, ADISSP, GRINA, TICAM1, SYVN1, PRR35, ADAM15, SCAMP3, SLC25A22, RHOG, SMPD4, BCL3, LRRC15, GNB2, INPP5E, ISLR2, TFAP2A,
SAMD11, MBOAT7, MEN1, EMD, RIPOR1, NPDC1, MGRN1, BTBD2, TBL3, MIER2, SNAPC4, CYP2S1, TMUB1, FBRS, ADAT3, ACD, RP11-126O22.7, PTPN23, WRAP73, INTS5, CCDC85B, LRFN3, LMF2, TRPV4, PRRX2,
TOR2A, PTGER1, NAA80, SIGIRR, CNOT3, TMEM175, TMEM39B, PRR14, GRK6, PPAN-P2RY11, CBARP, PRKD2, RUSC1, REEP4, PRSS3, UBE2J2, MED16, FNDC11, AADAC, AP2A1, RFNG, RCE1, YDJC, ATN1, UPF1,
PLPPR2, SLC9A5, TOX2, POM121B, FURIN, RELA, FBXL6, LRRC14, ABHD14B, PGLS, FOXD1, HGH1, STX1A, ZDHHC18, JOSD2, GFI1, TTLL12, DUSP2, FXYD5, TSPO, ZNF777, TOR4A, XAB2, SPHK1, KLF16,
AGPAT1, LIME1, FOSL1, C11orf68, HMGA1, NRGN, EDC3, RNPEP, SCAMP4, NCLN, ZNF804A, TMEM86B, PIM3, ZNF574, CTU2, SNRPA, TPBG, MAP3K11, HIRA, TMEM259, TMEM238, CRTC2, LOC440461, CDA, TMEM54,
FZR1, NPRL3, COPS6, KCNH4, RANGAP1, GEMIN4, LRP3, MESP2, SLC10A3, ARF1, SLC38A12, SPMAP1, CHERP, SCARF2, NOC4L, CXXC1, PRAF2, MON1A, MINK1, FAM86GP, PRPF19, SZRD1, FBLN2, MAPK3, POM121C,
TMEM115, B4GALNT1, GIT1, BCL2L12, PCNX3, TMEM250, SHROOM1, MSX1, STARD3, ELK1, KLK9, ADCK2, ZDHHC12, CIZ1, PELP1, ZNF598, AMTN, TAF6, RASSF1, PIDD1, RNPEPL1, ZFPL1, CLPTM1, GALR3, ATP13A1,
ZNF282, NHLRC4, ZNF212, SCO2, MLST8, PI4KB, F12, ENG, GALR2, ATXN2L, SUFU, PLD2, TMED10P2, KLHL26, ZDHHC1, CSNK1D, POM121, EIF2AK1, USP21, MAD2L2, FOXC2, SF3A2, ZNF503, C11orf91, CACNG7,
MROH6, RPA1, OR9S24P, WBP2, TENT4A, RNF26, ZC3H3, HDAC10, DUSP7, AF131216.1, DUX4L51, KIF17, BDKRB1, ZNF580, PPDPF, DCAF15, RBM14, FAM180A, CMTM8, KRTAP4-12, TRPC4AP, C17orf100, YIPF3, OCEL1, MLLT1,
MBD6, KRTAP4-8, TPRA1, SHISA5, NLE1, POLDIP3, NDOR1, PPP2R5D, RP11-126O22.9, CSNK1G2, YRDC, UCN2, SELENOO, MOSPD3, R3HDM4, RELB, METRN, SLC52A2, SLC25A1P1, AP5B1, MOGS, KCNH3, ZNF703, ULK1, INTS15,
GSK3A, GDI1, MCOLN1, DADB-127H9.10, PPARD, WDR4, HTR6, HDAC3, SLC25A10, SLC35H1, LPCAT1, ZMIZ2, DEAF1, RP11-126O22.3, PPP4C, RNF167, PRMT2IP, EPN2, FBXL9P, UBALD1, GHDC, USP20, SLC35C1, LRP11, ERAL1

Transcription factor: GATA2 (GATA binding protein 2)
